Organism: Homo sapiens
Source: Harmonizome dataset DGIdb Drug Targets 2026
Set type: drug
Association: protein-drug associations by data aggregation and curation
Measurement: association by data aggregation

Genes (11):
- AKT2 (AKT serine/threonine kinase 2)
- AKT3 (AKT serine/threonine kinase 3)
- AKT1 (AKT serine/threonine kinase 1)
- PTEN (phosphatase and tensin homolog)
- PIK3CA (phosphatidylinositol-4,5-bisphosphate 3-kinase catalytic subunit alpha)
- MTOR (mechanistic target of rapamycin kinase)
- ESR2 (estrogen receptor 2)
- PIK3CD (phosphatidylinositol-4,5-bisphosphate 3-kinase catalytic subunit delta)
- ERBB2 (erb-b2 receptor tyrosine kinase 2)
- TP53 (tumor protein p53)
- ESR1 (estrogen receptor 1)

Gene list: CAPIVASERTIB
Link: https://dgidb.org/results?searchType=drug&searchTerms=CAPIVASERTIB
